Disease: Scheuermann's disease
Species: Homo sapiens
Database: Alliance of Genome Resources disease annotations
Description: An osteochondrosis that results in abnormal bone growth and curvature located in thoracic vertebral column.
Identifier: DOID:13300
Synonyms: adolescent kyphoses; Adolescent Kyphosis; juvenile kyphoses; Juvenile Kyphosis; juvenile osteochondritis of the spine; juvenile osteochondrosis of Scheurermann
Parent terms: is a kyphosis; is a Spinal Osteochondrosis
Evidence codes: IEA electronic annotation

Associated genes (2):
- CLEC3B (C-type lectin domain family 3 member B): implicated via orthology, IEA based on Clec3b (Mmu)
- NFIX (nuclear factor I X): implicated via orthology, IEA based on Nfix (Mmu)
